eisosome filament
Nakaseomyces glabratus CBS 138, Gene Ontology annotations

A filamentous cortical structure formed, in S. pombe, by the eisosome component Pil1.

Identifier: GO:0036286
Synonyms: linear eisosome
Parent terms: is a protein-containing complex; part of cortical cytoskeleton; part of eisosome
Aspect: cellular component
Evidence codes: IEA electronic annotation

Genes annotated directly (1):
- PIL1 (lipid-binding protein PIL1): part of, IEA
